Organism: Homo sapiens
Source: miEAA, miRPathDB GO Biological process mature

microRNAs (10):
hsa-let-7b-5p, hsa-miR-149-5p, hsa-miR-155-5p, hsa-miR-200b-3p, hsa-miR-200c-3p, hsa-miR-26a-5p, hsa-miR-34a-5p, hsa-miR-429, hsa-miR-4720-3p, hsa-miR-4804-3p

microRNA set: positive regulation of viral transcription
